Organism: Homo sapiens
Source: Enrichr library Jensen COMPARTMENTS
Set type: proteins located in a subcellular compartment
Resource: http://compartments.jensenlab.org/

Genes (75):
H4C16 SATB1 RPA2 H4C11 CIMAP2 HDGFL2 H4C1 KAT2A H4C3 CHD3 H3C8 H3C2 RNF20 LBX2 EMD GTF2B H4C5 H3C1 H3C7 MSC SIRT1 FMR1 DCAF1 H4C8 HMGA1
HVCN1 H4C12 LGALS4 NUTM1 H3C10 H4C14 RNF2 HTR1E NFATC2IP SETDB1 H2AC18 VPS13A HMGN2 MBD1 HOXB8 TAF7 H3C11 CBX1 DOT1L H4C13 H3C6 H2BC21 H4C15 H1-0 ATF7IP2
H3C4 TBX2 H4C6 H4C4 H4C2 RBBP8 JARID2 SLC25A33 CEBPD KCNQ1OT1 H3C12 PSIP1 MYF5 KAT2B ORC5 H3C3 H4C9 ATF7IP H2AZ2 H2AC20 UBTF SIRT2 RGMA E2F4 MECP2

Set: Transcriptionally silent chromatin
